Disease: hereditary spastic paraplegia 91
Species: Mus musculus
Database: Alliance of Genome Resources disease annotations
Description: A hereditary spastic paraplegia that has material basis in heterozygous mutation in the SPTAN1 gene on chromosome 9q34.
Identifier: DOID:0070643
Synonyms: autosomal dominant spastic paraplegia 91; autosomal dominant spastic paraplegia 91 with or without cerebellar ataxia; SPG91
Parent terms: is a autosomal dominant disease; is a hereditary spastic paraplegia
Evidence codes: IEA electronic annotation

Associated genes (1):
- Sptan1 (spectrin alpha, non-erythrocytic 1): implicated via orthology, IEA based on SPTAN1 (Hsa)
